Organism: Bos taurus
Source: Gene Ontology annotations
Aspect: biological process
Evidence codes: IBA biological aspect of ancestor; IEA electronic annotation

Genes annotated directly (1):
- GLYATL2 (glycine-N-acyltransferase like 2): involved in, IEA

Genes annotated directly: involved in, IBA (4):
- ABHD1 (abhydrolase domain containing 1)
- ABHD2 (abhydrolase domain containing 2, acylglycerol lipase)
- ABHD3 (abhydrolase domain containing 3, phospholipase)
- ACADM (acyl-CoA dehydrogenase medium chain)

GO term: medium-chain fatty acid catabolic process
The chemical reactions and pathways resulting in the breakdown of a medium-chain fatty acid. A medium-chain fatty acid has an aliphatic tail containing 6 to 12 carbons.
Identifier: GO:0051793
Synonyms: medium chain fatty acid catabolic process; medium chain fatty acid catabolism; medium-chain fatty acid breakdown; medium-chain fatty acid catabolism; medium-chain fatty acid degradation
Parent terms: is a fatty acid catabolic process; is a medium-chain fatty acid metabolic process
